Limbal stem cell deficiency
Homo sapiens, DisGeNET, all sources

UMLS: C1561989
Class: Disease or Syndrome

Score 0.1 to 0.3 (4):
NLRP1, FGF10, FGFR3, FGFR2

Score below 0.1, mostly text-mined (15):
MUC5AC RPE65 UVRAG TP63 CKAP4 CRP IGFBP7 KRT7 KRT10 KRT19 PAX6 MSC NOD1 NLRP3 COMETT
